# BI 2536

Organism: Homo sapiens
Source: Probes & Drugs

Targets (35):
- ALK (ALK receptor tyrosine kinase): biochemical pActivity 6.6
- BRD4 (bromodomain containing 4): cellular pActivity 7.6
- CAMK2B (calcium/calmodulin dependent protein kinase II beta): biochemical pActivity 5.7
- CAMK2D (calcium/calmodulin dependent protein kinase II delta): biochemical pActivity 6.8
- CAMK2G (calcium/calmodulin dependent protein kinase II gamma): biochemical pActivity 6.7
- CDC42BPA (CDC42 binding protein kinase alpha): biochemical pActivity 5.1
- CHEK2 (checkpoint kinase 2): biochemical pActivity 5.8
- CLK2 (CDC like kinase 2): biochemical pActivity 6.3
- CLK4 (CDC like kinase 4): biochemical pActivity 5.6
- CSNK1D (casein kinase 1 delta): biochemical pActivity 5.8
- CSNK1G1 (casein kinase 1 gamma 1): biochemical pActivity 5.6
- CSNK1G3 (casein kinase 1 gamma 3): biochemical pActivity 6.1
- DAPK3 (death associated protein kinase 3): biochemical pActivity 7.1
- EGFR (epidermal growth factor receptor): biochemical pActivity 6.6
- FER (FER tyrosine kinase): biochemical pActivity 5.8
- FES (FES proto-oncogene, tyrosine kinase): biochemical pActivity 6.4
- INSR (insulin receptor): biochemical pActivity 5.5
- IRAK4 (interleukin 1 receptor associated kinase 4): biochemical pActivity 5.6
- MAP4K4 (mitogen-activated protein kinase kinase kinase kinase 4): biochemical pActivity 6.2
- MELK (maternal embryonic leucine zipper kinase): biochemical pActivity 6.6
- MINK1 (misshapen like kinase 1): biochemical pActivity 5.6
- NEK2 (NIMA related kinase 2): biochemical pActivity 5.7
- NEK4 (NIMA related kinase 4): biochemical pActivity 6.0
- PHKG2 (phosphorylase kinase catalytic subunit gamma 2): biochemical pActivity 6.2
- PLK1 (polo like kinase 1): biochemical pActivity 8.1
- PLK2 (polo like kinase 2): biochemical pActivity 7.64
- PLK3 (polo like kinase 3): biochemical pActivity 8.3
- PRKCG (protein kinase C gamma): biochemical pActivity 5.5
- PRKD2 (protein kinase D2): biochemical pActivity 6.5
- PRKD3 (protein kinase D3): biochemical pActivity 6.9
- PTK2 (protein tyrosine kinase 2): biochemical pActivity 6.3
- PTK2B (protein tyrosine kinase 2 beta): biochemical pActivity 6.2
- RPS6KA3 (ribosomal protein S6 kinase A3): biochemical pActivity 5.8
- SLK (STE20 like kinase): biochemical pActivity 6.1
- TAOK1 (TAO kinase 1): biochemical pActivity 5.1
